# positive regulation of MyD88-dependent toll-like receptor signaling pathway

Organism: Mus musculus
Source: Gene Ontology annotations
Aspect: biological process
Evidence codes: IEA electronic annotation; ISO sequence orthology; ISS sequence or structural similarity

Any process that activates or increases the frequency, rate, or extent of MyD88-dependent toll-like receptor signaling pathway.

Genes annotated directly (1):
- Ccdc134 (coiled-coil domain containing 134): involved in, ISS; IEA; ISO

Identifier: GO:0034126
Synonyms: positive regulation of MyD88-dependent TLR signaling pathway; positive regulation of MyD88-dependent toll-like receptor signalling pathway
Parent terms: is a positive regulation of toll-like receptor signaling pathway; is a regulation of MyD88-dependent toll-like receptor signaling pathway
Regulates: positively regulates MyD88-dependent toll-like receptor signaling pathway
